Organism: Homo sapiens
Source: miEAA, NPInter mature

microRNAs (4):
hsa-miR-100-5p, hsa-miR-3934-5p, hsa-miR-652-3p, hsa-miR-744-3p

microRNA set: COX-2
